Organism: Homo sapiens
Source: Enrichr library Rummagene signatures
Set type: gene sets mined from supplementary tables of open-access papers
Resource: https://rummagene.com/

Labelled down (284):
ABAT, ABCA2, ABCA7, ABR, ACACB, ADAMTS7, ADGRG3, ADHFE1, ALDH4A1, AMPD2, AMPD3, ANKRD11, ANKRD13D, ARFGAP1, ARHGAP27, ARHGAP30, ARHGEF1, ARHGEF10L, ARSA, ATP6V0C, ATP8B3, B4GALT2, BAHD1, BCL3, BDH1,
BRD1, BRPF3, C5AR1, CACNA1E, CACNB1, CAMKK1, CAMKK2, CAPN1, CAPN10, CAPN15, CCDC142, CCDC88C, CDAN1, CDH26, CDK18, CELF1, CELSR2, CHERP, CLCN7, CLEC16A, CLEC18A, CLEC18B, CLEC18C, CLEC7A, CNN2,
COL18A1, COL7A1, CPT1A, CRTC2, CSF2RB, CSF3R, CTIF, CXCL1, CXCL2, CXCL3, D2HGDH, DAAM2, DBP, DEF8, DENND1A, DENND2B, DGCR8, DHCR7, DIP2A, DIS3L2, DNAAF5, DTX4, DVL2, EHBP1L1, EHMT1,
ENTPD2, EP300, EPHB2, EPHB4, EPHB6, EPPK1, ESAM, ESPL1, ESPN, EVI5L, FAM234A, FBN2, FCHO1, FCHSD1, GAA, GAK, GALNS, GATD1, GDPD5, GGA1, GNA12, GNG7, GOLIM4, GRID2IP, GUCA1B,
HELZ2, HIVEP3, HK2, IFT140, IGHMBP2, IKZF4, ITGAM, ITGAX, ITGB2, KATNB1, KCNQ4, KHNYN, KIF18B, KIF21B, KLF16, KLHDC7B, KMT5C, KSR1, L3MBTL1, LAMB2, LILRA1, LILRA2, LILRA3, LILRA4, LILRA6,
LILRB1, LILRB2, LILRB5, LIPE, LLGL1, LMTK1, LRP5, LRRK1, LZTS2, M1AP, MAP1A, MAP3K11, MAP4K2, MAPK13, MAPK8IP3, MAPKBP1, MBOAT1, MDC1, MEGF6, MMP9, MROH6, MYO1C, NACC1, NCOR2, NDRG1,
NEURL4, NFATC1, NFIC, NISCH, NTNG2, NUMBL, NUP210, OSBPL5, PACS1, PADI4, PARP10, PDE4A, PER1, PFKL, PGGHG, PHACTR4, PHF19, PIANP, PIDD1, PIK3R2, PIK3R5, PITPNM1, PLAU, PLCG1, PLOD3,
PLXNA1, PNKP, POLM, POU2F2, PPP1R13B, PRAM1, PREX1, PROSER3, PSD4, RAB11B, RAB3IL1, RALGDS, RALGPS1, RANGAP1, RAP1GAP2, RAPGEF3, REXO1, RGS12, RHPN1, RIN3, RIPOR1, RNF44, RREB1, SAFB, SBK1,
SCAF4, SCAMP4, SCAP, SCRIB, SEC14L4, SEC16A, SEMA4A, SEMA4B, SEMA7A, SFSWAP, SFXN5, SGSH, SIK3, SLC11A1, SLC12A7, SLC16A5, SLC1A4, SLC24A4, SLC25A22, SLC26A1, SLC34A1, SLC36A1, SLC37A1, SLC38A10, SLC38A12,
SLC6A9, SLC9A8, SMTN, SORBS3, SPACDR, SPPL2B, SPTBN5, SRC, SREBF1, ST3GAL1, STAB2, STAT5A, STIM1, STK10, SYMPK, TATDN2, TBC1D17, TBC1D24, TBC1D9B, TCIRG1, TECPR1, THBS3, TMC6, TMEM94, TNFAIP2,
TNK2, TNPO2, TNS1, TOR2A, TOR4A, TP73, TPCN2, TRAM2, TRIM25, TRIM8, TRPM2, TSC2, TSPOAP1, TTC21A, TXLNA, TYK2, UBAP2, UBE3B, UNC13D, UNKL, VARS1, VWF, WDFY4, WWP2, ZBTB45,
ZBTB7A, ZBTB7B, ZC3H12A, ZCCHC2, ZDHHC18, ZFYVE28, ZNF213, ZSWIM4, ZXDC

Gene list: PMC9473489-CTM2-12-e990-s010.xlsx-five Down DEGs list-Unnamed 6
Study: PMC9473489
